Organism: Danio rerio
Source: FishEnrichr library GO Biological Process GeneRIF Predicted zscore
Set type: genes predicted for the term from their co-expression with genes already linked to it

Genes (77):
- ngs (notochord granular surface)
- trappc11 (trafficking protein particle complex subunit 11)
- mybpc2b (myosin binding protein Cb)
- smyd1a (SET and MYND domain containing 1a)
- dclk2a (doublecortin like kinase 2a)
- ndrg4 (NDRG family member 4)
- ccdc136b (coiled-coil domain containing 136b)
- elavl4 (ELAV like RNA binding protein 4)
- sptan1 (spectrin alpha, non-erythrocytic 1)
- col11a2 (collagen, type XI, alpha 2)
- s100b (S100 calcium binding protein, beta (neural))
- frem3 (Fras1 related extracellular matrix 3)
- cavin4b (caveolae associated protein 4b)
- arxa (aristaless related homeobox a)
- twsg1a (twisted gastrulation BMP signaling modulator 1a)
- col18a1a (collagen type XVIII alpha 1 chain a)
- slc4a4a (solute carrier family 4 member 4a)
- atp1a2a (ATPase Na+/K+ transporting subunit alpha 2a)
- glra1 (glycine receptor, alpha 1)
- robo4 (roundabout, axon guidance receptor, homolog 4 (Drosophila))
- nr2f1a (nuclear receptor subfamily 2, group F, member 1a)
- epha4a (eph receptor A4a)
- cplx2a (complexin 2a)
- col4a6 (collagen, type IV, alpha 6)
- gabrb2a (gamma-aminobutyric acid type A receptor subunit beta2a)
- nes (nestin)
- meis3 (myeloid ecotropic viral integration site 3)
- zbtb4 (zinc finger and BTB domain containing 4)
- gsk3ba (glycogen synthase kinase 3 beta, genome duplicate a)
- chrnd (cholinergic receptor nicotinic delta subunit)
- lurap1 (leucine rich adaptor protein 1)
- meis1b (Meis homeobox 1 b)
- pth2 (parathyroid hormone 2)
- myo18aa (myosin XVIIIAa)
- cdk5r1b (cyclin dependent kinase 5, regulatory subunit 1b (p35))
- mef2ca (myocyte enhancer factor 2ca)
- cdh2 (cadherin 2, type 1, N-cadherin (neuronal))
- cap2 (cyclase associated actin cytoskeleton regulatory protein 2)
- cav3 (caveolin 3)
- egfl6 (EGF like domain multiple 6)
- smyhc1 (slow myosin heavy chain 1)
- mylpfa (myosin light chain, phosphorylatable, fast skeletal muscle a)
- macf1a (microtubule actin crosslinking factor 1a)
- slc6a5 (solute carrier family 6 member 5)
- zbtb33 (zinc finger and BTB domain containing 33)
- clstn1 (calsyntenin 1)
- gja1b (gap junction protein alpha 1b)
- rnpc3 (RNA-binding region (RNP1, RRM) containing 3)
- atp6v1b2b (ATPase H+ transporting V1 subunit B2b)
- fgfr2 (fibroblast growth factor receptor 2)
- shox (shox homeobox)
- vgll4b (vestigial-like family member 4b)
- kif1b (kinesin family member 1B)
- arhgap1 (Rho GTPase activating protein 1)
- col4a5 (collagen type IV alpha 5 chain)
- fras1 (Fraser extracellular matrix complex subunit 1)
- rapsn (receptor-associated protein of the synapse, 43kD)
- scn8aa (sodium channel, voltage gated, type VIII, alpha subunit a)
- evx2 (even-skipped homeobox 2)
- appa (amyloid beta precursor protein a)
- notch3 (notch receptor 3)
- dmxl2 (Dmx like 2)
- smyd1b (SET and MYND domain containing 1b)
- robo2 (roundabout, axon guidance receptor, homolog 2 (Drosophila))
- slc1a2b (solute carrier family 1 member 2b)
- ldb3a (LIM domain binding 3a)
- tnnt3a (troponin T type 3a (skeletal, fast))
- gli1 (GLI family zinc finger 1)
- col2a1b (collagen, type II, alpha 1b)
- lgr4 (leucine rich repeat containing G protein-coupled receptor 4)
- stac3 (SH3 and cysteine rich domain 3)
- appb (amyloid beta precursor protein b)
- slc6a9 (solute carrier family 6 member 9)
- sgca (sarcoglycan, alpha)
- sox4b (SRY-box transcription factor 4b)
- cntn1b (contactin 1b)
- flot2a (flotillin 2a)

Gene set: regulation of neuromuscular junction development (GO:1904396)
